Organism: Homo sapiens
Source: Enrichr library COVID-19 Related Gene Sets 2021
Set type: gene sets from coronavirus studies: infection signatures, host interactors and screen hits
Resource: https://maayanlab.cloud/covid19/

Genes (135):
- ACTL7A (actin like 7A)
- AFAP1L2 (actin filament associated protein 1 like 2)
- ANKRA2 (ankyrin repeat family A member 2)
- ANKRD36B (ankyrin repeat domain 36B)
- ANKRD36C (ankyrin repeat domain 36C)
- APOBEC4 (apolipoprotein B mRNA editing enzyme catalytic polypeptide like 4)
- BMPER (BMP binding endothelial regulator)
- BRICD5 (BRICHOS domain containing 5)
- CAPZA3 (capping actin protein of muscle Z-line subunit alpha 3)
- CASQ2 (calsequestrin 2)
- CCDC112 (coiled-coil domain containing 112)
- CCDC38 (coiled-coil domain containing 38)
- CCDC78 (coiled-coil domain containing 78)
- CEACAM8 (CEA cell adhesion molecule 8)
- CELF6 (CUGBP Elav-like family member 6)
- CFAP44 (cilia and flagella associated protein 44)
- CFHR4 (complement factor H related 4)
- CHRNB1 (cholinergic receptor nicotinic beta 1 subunit)
- CLDN2 (claudin 2)
- CLGN (calmegin)
- CRISPLD2 (cysteine rich secretory protein LCCL domain containing 2)
- CTAGE1 (cutaneous T cell lymphoma-associated antigen 1)
- CYP4F11 (cytochrome P450 family 4 subfamily F member 11)
- CYP8B1 (cytochrome P450 family 8 subfamily B member 1)
- DCP1B (decapping mRNA 1B)
- DDX43 (DEAD-box helicase 43)
- DHRS9 (dehydrogenase/reductase 9)
- FBLN7 (fibulin 7)
- FBXO39 (F-box protein 39)
- FNBP4 (formin binding protein 4)
- FRK (fyn related Src family tyrosine kinase)
- GABRE (gamma-aminobutyric acid type A receptor subunit epsilon)
- GNG12 (G protein subunit gamma 12)
- GNG13 (G protein subunit gamma 13)
- GOLGA6A (golgin A6 family member A)
- GOLGA8A (golgin A8 family member A)
- GOLGA8B (golgin A8 family member B)
- GOLGA8H (golgin A8 family member H)
- GPR143 (G protein-coupled receptor 143)
- GPRASP1 (G protein-coupled receptor associated sorting protein 1)
- GRK7 (G protein-coupled receptor kinase 7)
- GSDMB (gasdermin B)
- HCLS1 (hematopoietic cell-specific Lyn substrate 1)
- HVCN1 (hydrogen voltage gated channel 1)
- IFI6 (interferon alpha inducible protein 6)
- IFNE (interferon epsilon)
- IL36G (interleukin 36 gamma)
- INHBE (inhibin subunit beta E)
- IRAK1BP1 (interleukin 1 receptor associated kinase 1 binding protein 1)
- KBTBD8 (kelch repeat and BTB domain containing 8)
- KCNK6 (potassium two pore domain channel subfamily K member 6)
- KDSR (3-ketodihydrosphingosine reductase)
- KLHL24 (kelch like family member 24)
- LAG3 (lymphocyte activating 3)
- LENG8 (leukocyte receptor cluster member 8)
- LGALS14 (galectin 14)
- LRRN4CL (LRRN4 C-terminal like)
- LY96 (lymphocyte antigen 96)
- MMACHC (metabolism of cobalamin associated C)
- MOGAT1 (monoacylglycerol O-acyltransferase 1)
- MRGPRX3 (MAS related GPR family member X3)
- MSLN (mesothelin)
- MTCL1 (microtubule crosslinking factor 1)
- MYF6 (myogenic factor 6)
- NCAN (neurocan)
- NIPSNAP3A (nipsnap homolog 3A)
- NLRC3 (NLR family CARD domain containing 3)
- NPIPB3 (nuclear pore complex interacting protein family member B3)
- NPW (neuropeptide W)
- NTNG1 (netrin G1)
- OPN1SW (opsin 1, short wave sensitive)
- OR14J1 (olfactory receptor family 14 subfamily J member 1)
- OR1A1 (olfactory receptor family 1 subfamily A member 1)
- OR1C1 (olfactory receptor family 1 subfamily C member 1)
- OR2C1 (olfactory receptor family 2 subfamily C member 1)
- OR5P3 (olfactory receptor family 5 subfamily P member 3)
- OR7A5 (olfactory receptor family 7 subfamily A member 5)
- OR8B2 (olfactory receptor family 8 subfamily B member 2)
- OTUD6B (OTU deubiquitinase 6B)
- PAQR6 (progestin and adipoQ receptor family member 6)
- PELI2 (pellino E3 ubiquitin protein ligase family member 2)
- PIGL (phosphatidylinositol glycan anchor biosynthesis class L)
- PLAC1 (placenta associated 1)
- PLAC8L1 (PLAC8 like 1)
- POU6F2 (POU class 6 homeobox 2)
- PPEF1 (protein phosphatase with EF-hand domain 1)
- PRPF38B (pre-mRNA processing factor 38B)
- PRPF39 (pre-mRNA processing factor 39)
- PRPS1L1 (phosphoribosyl pyrophosphate synthetase 1 like 1)
- PRSS1 (serine protease 1)
- PRSS2 (serine protease 2)
- PSG7 (pregnancy specific beta-1-glycoprotein 7)
- PTGR2 (prostaglandin reductase 2)
- PVRIG (PVR related immunoglobulin domain containing)
- RAB11FIP3 (RAB11 family interacting protein 3)
- RNASE11 (ribonuclease A family member 11 (inactive))
- RP2 (RP2 activator of ARL3 GTPase)
- S100A9 (S100 calcium binding protein A9)
- SEC14L5 (SEC14 like lipid binding 5)
- SELE (selectin E)
- SELL (selectin L)
- SFXN3 (sideroflexin 3)
- SLAIN1 (SLAIN family member 1)
- SLC51A (solute carrier family 51 member A)
- SPDYE1 (speedy/RINGO cell cycle regulator family member E1)
- SPRR1B (small proline rich protein 1B)
- STPG2 (sperm tail PG-rich repeat containing 2)
- SYPL2 (synaptophysin like 2)
- SYT16 (synaptotagmin 16)
- TAAR9 (trace amine associated receptor 9)
- TAC1 (tachykinin precursor 1)
- TAF1D (TATA-box binding protein associated factor, RNA polymerase I subunit D)
- TAS2R41 (taste 2 receptor member 41)
- TESK2 (testis associated actin remodelling kinase 2)
- TET1 (tet methylcytosine dioxygenase 1)
- TEX14 (testis expressed 14, intercellular bridge forming factor)
- TH (tyrosine hydroxylase)
- THAP9 (THAP domain containing 9)
- THSD7A (thrombospondin type 1 domain containing 7A)
- TMA16 (translation machinery associated 16 homolog)
- TMEM132D (transmembrane protein 132D)
- TMEM178A (transmembrane protein 178A)
- TMEM68 (transmembrane protein 68)
- TNFSF4 (TNF superfamily member 4)
- TRIM73 (tripartite motif containing 73)
- TSPAN7 (tetraspanin 7)
- TTC14 (tetratricopeptide repeat domain 14)
- TUBAL3 (tubulin alpha like 3)
- TXK (TXK tyrosine kinase)
- UTS2B (urotensin 2B)
- VMP1 (vacuole membrane protein 1)
- VNN1 (vanin 1)
- WNT9B (Wnt family member 9B)
- ZMYND12 (zinc finger MYND-type containing 12)
- ZNF850 (zinc finger protein 850)

Gene set: SARS-CoV perturbation; 228 Down Genes from GEN3VA; Human bronchial epithelial 2B4 cells; Accession: GSE17400 Platform: GPL570; Entry 1
Study: GSE17400
